Gene set: adenyl ribonucleotide binding (GO:0032559)
Species: Danio rerio
Database: FishEnrichr library GO Molecular Function 2018
Set type: genes annotated to a Gene Ontology molecular function

Genes (51):
abce1, acvr1l, aprt, atp2a1, blm, cars1, cars2, cftr, clpxa, clpxb, coq8aa, csnk1a1, dapk1, dapk2a, dapk2b, dapk3, fbh1, fgfr4, gclc, hsc70, hsp70, hsp70l, hsp90aa1, hspa13, hspa14,
hspa5, hspa8, hspa9, msh2, msh6, p2rx4a, p2rx5, pebp1, pgk1, pi4k2a, pim2, pip5k1aa, pomk, popdc1, popdc2, popdc3, recql4, rtel1, si:ch211-199o1, si:dkey-187j14, si:dkey-4p15, sik3, sting1, stk17a, stk17al,
stk17b
